Transcription factor: NFKB1 (nuclear factor kappa B subunit 1) (part 3 of 4)
Species: Homo sapiens
Database: TFLink, small- and large-scale evidence

Targets, continued:
LTF, TRPM8, UBXN6, GPR137, ALDH3B1, FUT3, CLPTM1, THOC7, CFH, LTA4H, RNF19A, ARHGEF12, TMEM179B, ZNF781, USP20, RAB24, POLR3E, SCGB1D1, ALKBH8, CUL3, CREBZF, CLU, QRFP, NANP, PSIP1,
ENY2, RELCH, CTC1, POC1B, GLYCTK, ZNF287, FLNA, TMEM203, FAM169A, PDLIM5, CD9, JPH1, MYLK, CCDC70, GCNT2, ERLIN1, RNF11, CD81, ATP13A5, ALOX15, SLC20A2, AAK1, TAGLN3, LRRC14, CADPS2,
HINFP, RC3H2, SURF4, YPEL5, CXorf58, GTF2IRD2B, TAMM41, INPP5K, RUNDC1, CPAMD8, HABP2, NEURL3, SLC4A1AP, ENPP4, TBC1D22B, CCDC180, NPFFR2, PXDN, MYADML2, ZMAT5, RPP38, NVL, UXS1, ATG13, CFAP53,
PKD1L2, SLC30A9, DCTN2, CIAO3, BRCA2, WDR83, TSC22D2, CETP, GAREM1, TNFRSF19, SHISAL2A, VAMP3, PRAF2, CKAP2, GUSB, ADD2, NIPAL2, CRLF1, QTGAL, SNX29, ABHD2, MRPL20, SPATA4, LDAF1, ZNF646,
TMEM109, TOMM40, UROD, LGMN, CCDC74A, GKN2, PDE12, DRC12, NEDD4L, CDCA8, THAP2, HLA-DQA1, GTF2H5, SCRIB, RPL11, COX5B, UQCRC2, RGL2, NKTR, MCTP1, VPS37C, GBF1, CHERP, MSMO1, MFAP2,
ADAM19, RIPOR1, B4GALT7, H1-1, C11orf86, FN3KRP, NUDT5, C2orf68, LCLAT1, RASSF6, EMC6, HEXB, ZNF443, ZNF250, ZC3H18, SCN7A, MTUS1, SPATA13, TMEM250, METTL27, CKAP5, SETD1A, DIRC1, ARHGAP29, SPECC1L,
MAJIN, DDX10, TBCEL, ABCC10, SYT17, PTCH1, C4A, SYPL1, MEI1, CCNB3, FBXO2, CIITA, TSHB, ETV3, TTLL1, SLCO5A1, EMC1, TRERF1, TESPA1, PLD6, NLRX1, IGSF3, PISD, TMEM260, HSD17B6,
USP51, ARL6IP6, EFR3B, TOMM22, SLC30A7, OPALIN, ZMYM2, PODN, MTCH2, H2AC12, WBP1, RFX7, FAM120AOS, EML6, PPTC7, CCDC158, ELOB, JDP2, PARP4, PRKCA, SLC39A3, HBEGF, ZNF550, LSR, HIC1,
ADAT3, RELB, CES2, LRRC46, CCDC25, MPRIP, CFAP97D1, ZNF16, HAUS1, PGCKA1, ACAD11, MYO6, ATP1A1, ANXA8, FNDC3A, IL21R, NME7, SUFU, GABARAPL2, ATP6V1H, ZBTB43, CSNK2A1, UBE3A, AAR2, CCDC136,
PRDM5, CT62, HDDC3, DUSP11, TRAPPC9, LPIN2, ZNF175, CENPK, EAPP, CAND1, ADD1, ATOX1, STAT2, DGKE, MPHOSPH8, RASIP1, SMS, PGR, CUL5, DECR1, NUMBL, ZNF449, GSPT2, INKA1, SLC25A34,
UBA6, CDH11, SCTR, SEL1L, SLF2, SARAF, GEMIN2, TUSC2, IL4R, IDO2, CFAP92, PXYLP1, CCDC183, KRT40, COXFA4, RBM3, MAGEA1, PROCR, LPO, INPP4B, DNMT3B, FUBP1, RPGRIP1, KCNJ5-AS1, RTTN,
CCDC138, CARF, SUCO, APCDD1, TSLIG2, ARHGAP11B, TLE5, C6orf120, HUS1, MBD3, FAM185A, BST1, TAC1, C1orf146, KCNMA1, INCA1, CLASP1, ADGB, IL12B, ASB3, GSTP1, AHCY, KDM4F, ALDH9A1, UTRN,
TMEM256, TCF7L2, SPMIP4, EHMT1, PITPNM1, C3orf38, CRYBA2, NCAPG, CASP1, TSPAN19, ARIH2OS, ZNF24, DOP1B, PPP1R9A, PLCZ1, C19orf53, TRIM15, LOXL2, DSTYK, GNAT3, ARHGAP36, PCBP1, MISFA, CDKN1A, TJP2,
IFT27, LRRC9, STK32B, R3HDM2, SMIM7, SPAG16, MED13L, ZC3H11D, FOXK2, TFE3, YJU2B, PUM1, NOX4, SPATA2, PRPF39, WDPCP, TRIM36, ODAD1, CNTN5, GPANK1, MYH6, SIGIRR, ITGAE, SLC16A9, PLEKHA3,
MRPL32, PRSS50, GLI1, DDX27, CKMT2, FUT7, PTPRA, AREG, CTSF, PARP2, SLC39A10, GRIN1, JAK1, DTD2, KLHL12, CIMIP6, CRHR1, LRRC72, MUC12, PRDM6, SAAL1, CORIN, MFSD12, TUBGCP2, ADAMTS19,
SMIM10L2A, NHSL2, RBM5, ZNF792, DVL2, FERRY3, ZNF101, SREBF1, INTS6L, MMP2, ARHGAP25, IFFO2, ACTR6, TRAJ45, PLAG1, ATP1A4, DEDD, JMJD6, ITGB1BP1, DCK, CIMAP2, PAK6, LPA, TAS2R40, SACK1A,
ARPC3, MAPDA, KLK8, KRTAP12-3, NOSIP, SLC30A8, SDHA, CCDC150, PIGM, ELOVL6, GNL3, TYW3, PRRT3, CCDC107, NUSAP1, HOPX, TAX1BP1, MYOM1, MST1, CHMP4A, OSBPL6, FAM171A1, TIGD4, PI4K2B, HNRNPM,
PPP1R15A, CAB39L, MOB1B, CYP4B1, IL10RB, WARS2, PWWP3A, SYF2, PKLR, PRDX2, FCGR3A, PPP1R1C, TWF2, SULF1, IL23A, TFB1M, PPP2R1B, IL17C, NHERF4, CPLANE2, ENAH, ALDH5A1, ZNF738, IGF2BP2, VEGFD,
SAP30BP, C22orf46P, MAZ, BYSL, ABL1, KRAS, IL13RA2, GABRA6, MPP1, MUC17, OR9A2, FRMD6, ALDOB, SCRT1, CAMSAP2, GPAT4, WDR82, TSLP, TMEM108, ZNF766, JTB, TAB1, TNFRSF10B, TRAJ57, TRMT13,
SCAND1, MKNK2, GAPVD1, HOXB5, LMO7, KLHDC10, SRPRB, UQCRQ, TAP2, EBNA1BP2, FZD5, SETDB2, PDAP1, NDUFA10, CPN2, QARS1, PDSS1, FGFR3, CFAP299, POGLUT3, HEMGN, PROSER1, DPH7, MSH5, AGO3,
PER2, METTL23, RAB43, CXCR3, NME2, MID1, DNAJC19, TPR, ZSCAN20, BCAP31, RFTN1, DNAJC13, RAB14, CAMKK2, GABPB2, SPAG4, UBE2J2, DLD, TTI1, ODAPH, LAT2, MRPL24, ZBTB35, AP2B1, EMP3,
CAP1, LIN7C, KCNK9, CTRC, KCNN2, PURG, MYH11, TUSC3, REPS2, VPS13A, TBC1D16, PARD6A, TNS2, CALM2, HROB, CEACAM7, B3GNT2, SFMBT1, MRPL55, HNRNPUL1, FANCD2, RBM15, ZDHHC11, SP3, MADCAM1,
KIFC3, CUEDC2, PDCL, SLC35A1, AFMID, YLPM1, PGAP4, ACAT1, ETV5, WDFY2, IL6, SNX14, TMEM167B, COPS3, RBM6, ANP32D, SMCO2, TPX2, DNAI4, UBE2F-SCLY, CLUH, PSMD7, TNS3, HMGN3, MSC,
SLC7A8, SMUG1, PARP15, MEIS2, ARL3, FAT2, EARS2, UBE2D3, CEP76, PHF14, CARS1, ALYREF, AKT1, ASCL3, FBXO41, NKAIN1, ALDH3B2, CNTROB, ST6GALNAC1, CEP63, CXCR5, SLC16A3, CCDC172, SARNP, MARF1,
C9orf43, CRK, TMEM156, DNAJC22, CBL, NTF3, PLEKHG4, INSIG1, LAS1L, EZH2, ENDOG, GNPAT, THAP12, NAB1, XPO1, CDC25A, CCL22, NUDT8, SLC30A1, ZNF622, NRIP1, OLFML2B, ARHGAP28, RNF125, GRK4,
MAL, KCNN3, WDR77, EIF4A1, MGST1, SPATC1, ZFPM2, MNX1, FAM222A, TM4SF1, PDZD4, ZNF224, ZBTB47, RPL15, TBC1D12, NFASC, SLC2A11, ZNF518B, CMTM2, DUS2, AOPEP, MN1, CRYZL1, TMED7, SEH1L,
ACBD3, CLTB, ARMCX5, USH2A, ANXA3, ELOF1, TOMM34, CNPPD1, KRTAP10-8, IDH3G, NPFF, ZNF692, SMARCA5, TULP2, HPS5, GSE1, CCDC124, CD200R1L, RAB15, CDK5RAP3, PSMA5, IFIH1, MYL12A, USE1, NUCB1,
ELF3, ZBTB6, HAX1, NOVA1, BTD, SLC35F2, FPR2, VSIG2, LEPROT, SH2D5, TRIM38, GP6, DYNLT2B, ZSCAN2, TXLNG, SLC7A5, SAXO1, DDX42, EQTN, EDN1, LSM7, YJU2, PATJ, IFNAR1, THBS2,
LCA5, CXCR1, ALG11, TAP1, SLC26A9, SLC1A3, ZNF205, FAM186B, STX5, PTGER1, ABCB5, RALY, HOXA13, GPNMB, ADAM15, MMAA, HOOK1, SPRR1B, FETUB, MAP1LC3A, PWP1, AVEN, SENP3-EIF4A1, TRIM40, ZSCAN26,
CSNK1G3, TAS2R31, ZNF599, CR2, ATP6V1E2, CEP290, PLP1, STYK1, NTMT1, DNAJA1, WNK4, MYZAP, TRAJ53, SLC27A3, OR10T2, SLC38A7, ALDH1A3, RCN1, ZSCAN21, CETN1, KRT36, HAVCR2, HOXA2, CRIPAK, FRAS1,
CCL11, TMEM38B, ARL2BP, NKX2-1, SERPINB8, G3BP1, AKR1C1, PDZD7, TATDN1, LRRC61, FBXO42, FAM218A, PAXBP1, FKBP15, PIGN, PRAG1, FAM131C, LRRC31, IER2, EGLN2, EPHA1, ST3GAL2, PIP5K1C, NPEPPS, ZNF516,
RPGRIP1L, KIF15, CSRNP3, XRCC3, CETN3, C1R, LIMCH1, SH3D19, ADORA3, CHKA, PHF7, ISYNA1, VPS37B, VPS35L, ZNF580, PSMD2, AGPAT2, LBR, WDR13, IST1, FBXO8, BCL11B, CYB561D2, HS3ST5, TRPC3,
DHX38, CNPY3, KIF7, ENPEP, GCDH, PRIM1, COL9A2, RNF2, EXOSC7, LTC4S, TKT, PRR12, UBXN2A, APOBEC3C, TMEM91, ZKSCAN3, ZFP69, STK36, NFKB2, DECR2, NDUFV1, RPS8, BUB1B, STX10, IL2,
FAAP24, RAB5C, FBXL16, PRDM8, FKBP2, MACC1, NDUFAF3, PNKD, UTP20, MRPL42, CNOT3, NME6, RNMT, SLC5A3, ACTL8, XBP1, LRRC28, TRAPPC5, IL18, GLIS2, SLC14A1, MTMR12, USHBP1, LRIG3, FOXD2,
BRD10, OR6B3, FABP6, C5AR2, CHD3, FNIP2, PEAR1, SACK1F, MTHFS, GUK1, LCMT2, RAB39A, IRF2BP2, PHF21A, FANCC, ELL2, HELLS, MAST4, ITFG2, CITED2, HEBP2, NHLRC2, TMEM229A, NELFE, MOB4,
ALKBH6, TTLL10, NPR3, EFTUD2, ICAM3, ALKBH7, KLHDC8B, SCN3A, PPM1A, INIP, LTA, APOL2, DTNA, OVOL1, ADNP2, MORN3, C1GALT1C1, FLYWCH1, NCR2, ETV7, GPR153, PON1, GNG7, LARP1B, ABHD4,
MCL1, PANK1, TRIM62, LARS1, SLC6A20, SLC26A10P, STIL, ASDURF, IKZF4, ELAVL1, ASPNAT, GLB1L, HHEX, DRC8, CCDC85C, FTO, COL19A1, FNBP1, SMYD4, ADAMTS14, INSIG2, RUNDC3A, CD300A, ZNF335, NCR3LG1,
ARHGAP33, HSD17B12, DDX17, CLEC16A, COX19, CCNJ, CDCA5, S100P, UGGT2, RAB11B, PCDHGA7, DOCK8, POGZ, ACTMAP, SNN, PSMA6, GLOD4, TUBGCP3, PFDN2, ZNF276, POFUT4, C11orf52, DMBX1, CCR9, MYBPC1,
PPIG, POLA2, TPD52L1, GPN3, ZPR1, CCDC6, KCTD18, RNPS1, ANKRD16, CAPS2, RESF1, RAB3C, HAS1, KAT2A, MMD, ISG15, EFCAB14, BATF3, TM7SF3, CDCA2, MRPL50, FAM120C, GBP1, SAMD12, ADAMTSL5,
ACAD10, GLRA3, GALNT8, CASP8, PPOX, TMEM132E, PLA2G4A, PODNL1, SCNM1, ALDH3A2, RARG, FIGLA, ZNF703, MTMR9, DSC2, RGS9, PCLO, ZNF114, PNPLA1, CHRDL2, CEMP1, AGPS, NCOA7, PPID, GPR17,
SELENBP1, EID1, FA2H, PCIF1, GXYLT2, LIN37, LRRC71, CDR2, XKR8, FNIP1, LPAR6, TRAPPC8, ZNF213, TFPI2, CFAP298-TCP10L, UBE3D, RHBDD1, FBXO38, HASPIN, ADAMTS20, PHTF1, CCNL1, H1-3, LRP4, KIF2C,
ELMO2, ARPC4-TTLL3, ERI3, ADCY5, MAFA, CORO7-PAM16, XPO4, LDB1, FHAD1, DNAJC18, CD99, EGR4, PARD3, ZNF281, COMMD3, MIGA2, TTC21A, HINT3, ING1, KRTAP12-2, SHLD3, STS, TLR3, PVRIG, ABHD10,
RPL14, TXNDC5, SPTBN4, OSBPL3, SYN1, ZNF211, MRPL53, CCSER1, POLK, LRATD1, BECN2, LIN54, CUL1, DLGAP3, RFC5, DOC2A, AMDHD2, ITPKC, ASNS, RNF144B, HHAT, ZNF19, NR3C2, BABAM1, PIK3R4,
VPS35, NARS2, COLQ, YTHDC1, NAGLU, ULBP3, IQGAP3, ABTB1, ERVMER34-1, GALNT10, KAT6B, ADAMTS13, COX7B, SLC28A3, EIF3E, ZNF212, DISP2, OR1L8, PLOD2, BIRC6, GLA, MPG, BTN2A2, SMIM26, ASB18,
C6orf89, ICAM1, ANGPTL5, TRAPPC2B, LAMTOR3, MFSD11, STON1, METTL13, LMAN2L, PYGO2, ASPHD2, CYTH4, AQR, PGM5, CALCOCO2, LHFPL6, VEGFB, ZFP36L2, SLC16A7, RTL8A, BCAS2, MYO18A, PPP2R2C, CLEC7A, DNAI3,
SQSTM1, KPNA5, FBXO16, TLE2, PAPPA, RIGI, LRP3, CLMP, SNAP47, ABITRAM, RAB2B, UFD1, INTS4, SPARC, CCL13, SLC4A8, LIMS1, GAB2, GPHN, FGF7, ECRG4, RARS2, TLE4, CCL27, CDC50A,
IMPACT, EIF2S2, SCO2, TGS1, TPBG, WNT16, SETD5, PSMD14, LMNA, SHROOM4, NSMCE3, PKN2, RAB11FIP2, RNF175, BIK, USP47, MSH4, PSTPIP2, ATP6V0D1, HYDIN, KISS1, ZC3H12A, NNMT, CNKSR3, RPS29,
ARL14, HCAR2, SEC13, PANX1, MTX1, SERPINH1, DYSF, DPP8, CCL20, OAZ2, GRIP1, GPR141, PINK1, CKS1B, G6PD, PRRG4, MS4A4A, AKR1B15, HS6ST2, ZNRF3, NRN1, OR2T10, CNNM4, PDZD9, NUAK2,
MINPP1, PLXNB1, PAAF1, LAMB1, MRPL38, RPS6KA1, DAZAP1, CSNK1E, HOXC10, BTBD2, ANGPTL6, EPG5, LIME1, TBC1D2B, POU5F1, PPCDC, IRX6, DSG1, CFAP184, POLH, MICU3, ATP5PB, NLGN1, PHKG2, PAH,
TMEM167A, DACT3, PHYH, THAP1, TP63, EIF3L, RIF1, AGAP1, KDELR1, MBD4, WSCD1, JRKL, PPARGC1A, ZCCHC14, ALG5, SQOR, ZNF33B, PIGF, RPL34, TEKT3, TTC21B, POLR2A, ANXA13, FBXL3, PTPN21,
TCN2, MYOZ3, F2RL3, NKX2-6, RFT1, PLA2G4B, EIF2B3, METTL6, COPS6, SMCO4, TCF19, DENND5A, MCM7, ZNF407, IL12RB1, PIWIL4, ACADSB, URGCP-MRPS24, PIK3R2, TMEM51, NXT2, CMA1, PICALM, PGAP2, RNASEH2A,
POLR2L, AP5S1, ZNF43, RFK, ELK4, TNF, FMNL2, HIKESHI, RETREG2, TSR3, SPCS1, SMAP1, CASD1, ZNF749, MFAP1, MFN1, EEPD1, WNT7B, LAMA5, CES3, CPA4, SDC3, ITGA11, PRKAG2, MAT1A,
IGFBPL1, MIDN, ATG4C, MT1A, CUL2, OR10A2, KCNB2, VSIG10L, OSBPL7, AXDND1, ZBTB17, GJB2, C1orf232, GNG4, CCDC14, HEATR1, TAGLN2, NFIX, RDH16, SNX9, ARHGAP8, DDR2, RIMBP2, CAPN13, WDFY1,
TMEM41A, ZNF827, ATAD5, CCDC47, PHYKPL, VASH2, GSX1, UBAC2, MAGEB10, RDH13, LRRC75B, CENPL, ZRANB2, TRAJ7, MIX23, SNRNP35, F8A1, DCAF15, POLL, GABRQ, MUC19, NCBP1, APLP2, GPX3, EEF2KMT,
APTX, BMP4, HEATR3, HARS1, VANGL1, TSLIG3B, MSX1, PTS, COG2, PTK2B, MUTYH, MSRB1, CADM4, KLLN, BPNT1, NOA1, KATNB1, CCDC81, TRIM44, NR1I2, TTLL4, RAB37, RNF121, POC5, SERTAD4,
PRKCQ, TFAP2D, RTN1, ARSG, KIAA1143, LBX2, CCDC134, TRAV41, DNMT3A, KRT23, EBF4, RNF13, ZNF367, MICB, DLGAP2, ATP6V0A1, HOXB4, PRR27, MTFP1, SDC4, CA2, ZBED11, PRSS22, AGPAT4, KANSL1,
NACA, CREB3L3, PSMD3, METRN, CHKB, CD8A, OR52B4, CLECL1, CCDC174, YIPF1, SULT1E1, CYRIB, UBR1, SH3BGRL2, UCHL5, DPYSL2, SNX33, KLRC4, NDUFAF6, RPL31, SRSF9, SPINT3, BBX, PTGES2, BOLA1,
TERF2, FNBP4, TBC1D10C, PIGA, UFM1, P4HA1, PDCD11, PLOD1, GIPC1, LY75, CXCL13, CALM1, HIGD2B, CFDP1, RBL1, ATF1, PDIK1L, CABLES1, LRRIQ1, SLC25A35, DCAF1, GALNT4, DRC2, PMEL, SLC17A5,
ZDHHC15, IGKV4-1, GRID2, MAP6D1, MSR1, ZNF518A, C5orf46, LRRFIP2, NUP214, CDC27, ATMIN, ATPAF2, LTBP4, NECAB3, IFIT1, DENND5B, DSCAML1, CACYBP, NPEPL1, ST3GAL6, FOXF1, XPC, WDR83OS, CXCL6, TPM3,
ZHX1-C8orf76, BRPF1, DCBLD2, OPA1, COA8, PEX5L, TP53BP1, ANAPC2, RNF114, MMP13, RGS16, GGT1, AKAP17A, ALS2, RAB12, ZDHHC16, RPUSD4, PCDHGB2, GMPPB, PHF12, XAGE3, AGR2, SOX13, CENPX, HARS2,
CACHD1, SPOPL, SRSF10, ZNF532, GPR137C, MDH1, TMEM230, FRAT1, CLGN, SMPD3, SCAMP4, COX7A2, RPL7L1, LCNL1, GMEB2, ITPRIPL2, PTPN1, SCN2A, SYNCRIP, ADGRF4, TMEM178A, CAV2, RNF20, KCTD16, WDR6,
SYT5, NIPBL, BKGD, CENPI, TRIR, TERF1, SNAPC4, ZNF740, ACVR1B, ECHDC2, OR8D1, NRXN1, FAM114A1, PIGV, ZNF497, IFT25, CSF1, MOAP1, RGS8, NAALAD2, MCCC1, CDK19, INHBB, NOTCH2, LRRCC1,
MICOS13, HLA-A, RNF166, IQSEC1, CENATAC, SLC25A12, HDHD5, GSX2, KPNA3, CIZ1, YTHDC2, PSMD1, SUPT7L, RANBP9, MOV10, MYBBP1A, TCP11, GSTM1, LXN, HHIPL2, DOC2B, HCFC2, ANKRD60, BRSK1, UBE2W,
PAQR3, PDK3, RHOB, ECHS1, SLC67A1, C1orf52, GCLM, COL1A2, SLC16A10, POLN, NUDT4B, SPHK1, CSNK1G2, KANTR, FARP1, ZNF548, PRICKLE1, AK4, RAPGEF2, CTSZ, IFNG, C2orf81, BASP1, NRGN, NDST3,
CHD7, POLR3B, ITIH2, NR6A1, GTPBP1, HECA, GJA3, UQCC4, SEC61B, SEPTIN2, FGF13, KCNK13, EYA3, ALKBH3, DNAH11, SLC11A1, TMEM106A, MAP3K21, CALHM4, TUB, SNUPN, PPP4R3B, GK5, ZSCAN25, NPHP4,
BMF, SERPINB2, HDHD2, PTPRH, SNRNP27, BLOC1S2, AGK, TBC1D9B, BMP8A, KRTAP2-4, WDR86, GTF3C5, VAT1L, SMC5, CMC1, PRPF40B, BOLA3, DYNLT3, MRAP, MBNL2, NEK6, ZRSR2, USP22, BRI3BP, DYRK3,
RYK, TMPRSS11A, CEACAM1, CLPX, PECAM1, RPS23, IGKJ1, TSHR, UGT1A4, TMEM185A, SLC9D1, ANP32E, PITX3, JAK3, GALK2, DDAH2, LAMA3, ZNF670, FAM133B, MAD2L2, STK11, GLIPR2, FANCE, REST, CNGB3,
ADAMTS1, RFFL, PDCD4, FRMD4A, METAP1D, FAM216A, SLC52A2, BTN1A1, TM6SF2, CREB3L2, UMPS, ZNF292, SERPINB7, AARS2, EID2B, AMOTL1, RPL39L, ARHGEF10, SLC6A4, TMEM102, ANKFY1, PPFIBP2, CLCF1, STARD9, PCYT2,
MR1, CYP2U1, TOR1A, RFWD3, ETV1, RNF207, PCDHB1, KCNV1, CELF2, BRI3, IKZF2, RBM33, KIAA0930, SIRPB1, ALAS1, MKNK1, MATCAP1, IL5, NAGPA, ZNF594, ZNF571, PCMT1, PSENEN, PCDH12, MARK3,
S100A9, PRDM16, TMEM163, CDK10, APH1B, TBCE, ACSBG2, TOR1AIP1, GPR6, CUL9, C14orf93, ATP8A1, GARIN1B, FITM2, MBTD1, USP49, RPP14, BACH1, CEP57L1, WFDC5, DTYMK, MGAT5B, LATS2, COPZ2, ZNF362,
CYBRD1, BAG3, PTPA, BPGM, DDIT3, IRF2BPL, ADSS1, IGHV3-23, TNS1, GCFC2, C16orf86, MRPL44, TMBIM6, SCX, KLHL22, C2CD5, ZNF74, ZNF432, AKIRIN2, ULBP1, LY6G5C, CEP135, GET1, SLC46A1, ZNF836,
H2AC20, PDSS2, HSPH1, ARNT2, ARPP21, DENND1A, CNTD1, PTPN4, KIAA0513, OR6M1, HLA-DMB, MAP3K13, RIC8A, BHLHA15, SLCO6A1, RNF167, NUDT3, ELP6, GLIS1, F8, MYBPC2, L3HYPDH, SPEF2, RNF181, FAM89B,
ZNF280D, KRT86, SGCB, RPL29, SLC31A2, IFI16, RPL35A, ABHD6, TIMM9, CD52, ADAM23, TEN1, AHDC1, ZCCHC17, TTLL13, PRIM2, FASTKD3, ZNF236, RABEP1, ZNF721, TP53I13, SUOX, VNN3P, H3-5, LPXN,
NSDHL, GATAD2B, CDC14B, DNAH10, SPOCK1, DDX18, STOX1, ZNF438, OSGIN2, TENT2, RBM11, KLHL31, THYN1, POLD1, CISH, TUBB4B, MAP7, DPY19L4, GOLGA8M, ZNF517, LSM8, TVP23A, TRIM4, KRT13, ITPRID2,
SHB, LCORL, UBXN10, OGFOD2, NSMCE2, C19orf12, GARIN6, HYPK, EXOC7, ZNF582, RGS3, DPY19L3, KBTBD4, FOLH1, SEMA3G, CPTP, DEFB124, FBXW11, VASP, SDHD, KPTN, ZNF677, ENTPD6, GRAP2, NOP53,
NDST2, SLC17A9, LYPLA1, AFAP1L2, NCBP3, KRTAP10-6, H2BC12, CD36, IGFL4, PACS2, SMPD4, NUP85, CD63, GCKR, HSF4, TTLL3, BIN1, HSP90B1, ADORA2A, KSR2, FOXA3, GLRX5, LMX1A, ZNF790, KIF9,
RNF24, ZSCAN18, UBE2R2, PNMA3, MT-ND4, BCKDHA, RPL7A, ITPR1, BCL2L13, B4GALNT3, TEX22, VAMP2, SLC35E1, SIGLEC9, SLTM, ECSIT, SPAAR, TM4SF4, TMEM259, PBX4, GIT2, PER1, MAGOHB, TTLL12, KIF1A,
TRDV2, ARL6IP5, GDI2, GABPB1, HJURP, POLR3D, CD247, APLP1, ZNF576, EGR1, SERPINB13, UNC13B, OCC1, ELOVL5, AXIN2, ARID1B, ZDHHC19, SPRYD4, RADIL, TRAPPC6B, FCRL2, TAF1, SHROOM3, TRPM1, NUP42,
BACE2, CSN1S1, SLC68A1, INPP5D, FBLN2, H1-4, TRDJ2, PRRC2C, SNRPC, MAN1B1, INTS12, ZNF3, ARL5B, DYNC2I2, SNRNP25, TMEM117, DNTTIP2, IRAG2, TCTN1, KRCC1, ACTR3B, KYNU, TMEM63A, FAM227A, HS1BP3,
GARRE1, CAMK1D, SRSF2, FZD1, PDX1, PPP2R5D, CIDEA, PTTG1, CYGB, IGLV7-46, PSMC5, RNASE11, SLC30A5, MIF4GD, IER5, JAKMIP2, VBP1, MAP4K1, ZDHHC8, PSMA4, ZMAT3, FMR1, LUM, TMEM14B, TRGV4,
ZNF396, C7, DZIP3, MAFG, LRRC49, HEG1, SLC25A42, MATK, CCN6, NANOS3, PSME3, TEX9, UBL4A, ENDOV, NALCN, EWSR1, ESR2, ZSCAN16, RNPEP, RBM25, HEXD, ERBB3, TOP3A, UTP3, PFKFB2,
TLR9, FXYD7, HGH1, COQ5, LMOD2, INTS8, PRDM11, COMMD10, ANKUB1, AGO1, ATP6V1A, MSANTD2, PSMC4, LCE3E, GBP3, TBC1D15, C1QTNF9B, SLC35A4, NF2, CALM3, ZNF440, DNAJC21, ZC3HAV1, SAPCD2, RGS11,
UBASH3A, RTF1, LIPG, SNTA1, CYP4F3, MET, GEMIN6, DCLRE1B, TMEM141, PPARGC1B, GPR176, PARD6B, SLC2A3, SLC25A4, ANKEF1, HBM, DLGAP4, NMT1, LINGO1, OARD1, GSK3A, PCDHB11, CAMLG, CYP3A5, PROM1,
ZNF45, TOE1, CXCL2, PHIP, MYL10, VWA8, PPARG, KCNJ10, COPS7B, SNPH, RAB11FIP3, PSMB1, AP1S3, NPM1, CIP2A, UBR3, IGHV1-24, TRMT61B, INSYN2A, SMC1A, CUZD1, PLLP, MPO, ZFYVE27, ATXN10,
POLR2J, NCKAP5, PRICKLE4, PPP3R1, ZC3H11A, PRSS21, CCDC12, ABLIM1, CDC37L1, USP43, TMEM9B, MMADHC, KANSL3, TREX1, TRAPPC4, PIGK, TFPI, FDFT1, ATP5IF1, QSOX1, PRAM1, IQCH, UBALD2, HACE1, SLC25A44,
TFCP2L1, NR2F2, BHLHE22, SHH, LBHD1, PHB2, NANOS1, GABARAPL1, NID2, PIGX, NQO2, SFTA3, CEP250, PI3, PTGS2, TRAJ6, NAGK, KCTD1, CAMP, HPS4, NUDCD2, LDAH, KLF16, LOXHD1, ASL,
UEVLD, PROSER3, ENKD1, RAD23A, RHBDF1, ASZ1, BCL7C, ZFYVE21, DNAJC5G, SLC25A5, RPSA, ITGAM, OVOL2, SFT2D2, ADAM28, TYW2, EXOC6B, RTL8C, FBXO34, KLHDC4, THOC2, WNT5B, RNF38, LARGE1, AZI2,
PKD1L1, CCDC137, TBC1D10B, CEP85L, MSRB3, PLEKHM3, MAP1LC3B2, DGAT2, TTYH2, RHEBL1, PNPLA3, TRAPPC12, RAB8B, LRP1, ATIC, CPT1C, OTUB2, NDUFB6, ATP5F1E, ZPBP2, ARSK, TRIM13, USP35, CALCB, RPL23A,
ISOC1, FBXW7, PIM2, SLC39A6, CENPQ, KIAA0319, KANK3, RASGRP1, TYW1B, KIDINS220, RANBP2, SRRM5, CRABP1, MAP6, COA1, COPS7A, CIAO2B, YIF1B, PLXNA3, SORBS2, ADAM8, PNMA8C, PPM1D, ZBED2, IPO4,
FCER1A, SLC43A3, POU3F1, APOM, TNFRSF18, E2F8, KLHL18, TTC19, USP19, ZBTB25, CILK1, CDH8, DCAF8L2, BACH2, ERAP1, EVI2B, NOL8, LINS1, MTA3, PINX1, NOB1, ATP2A2, PEF1, MRPS18B, FBXL17,
RNF225, ZBTB44, KLHL4, MGAT5, PDRG1, CCNI, TMPPE, VANGL2, CGB2, ATP5ME, TRNAU1AP, GTPBP10, IDUA, RPS15, LHX1, CHTOP, MAPT, C3orf85, ASTE1, SMARCAL1, PLA2G6, NOLC1, CDK2, C2orf76, ALKBH2,
NAA60, GUCA1B, TMEM39A, CFAP68, SMG8, PALMD, TMPRSS13, PEPD, C1QTNF7, TTC22, MYOM3, SPEN, QRICH1, CENPM, NOTCH4, SH3GL1, BIRC3, PDGFRL, POLR2K, DIAPH3, VAMP7, USP9X, TXNDC15, RPS7, EBLN1,
SHROOM1, TMCC2, KLRC1, H2BC4, FAM124A, TYR, VEGFC, MOK, RSAD1, HMGCS1, SLBP, WWC3, RNF223, YTHDF3, C10orf90, FBP1, IL34, SLC3A2, AKR1A1, RAMP1, RNASEH2B, ZDHHC14, CEBPB, IFNGR1, CCDC71,
MTREX, H2AC4, IL1A, NECAP1, MGAT4A, MAST2, PCSK4, UNC93B1, SGO1, ARMC8, CXCL5, CNNM3, AOC1, LZTS3, CA4, LSM6, KXD1, SYTL3, ITLN2, RFESD, GBP4, FBXO45, ZNF787, IFT20, CORO1C,
RCN2, ITGAX, MYO1G, DNAH3, NHSL3, ZNF300, EIF2B5, AMZ1, MRPS16, AGAP2, RSF1, GNA13, TRABD, CDCA7L, TNNI2, ATF6, CCNB2, PAIP2B, CSTF2T, TRA2B, TRAPPC6A, MFAP3, PPP3CB, PAPOLA, SLC71A1,
NAALADL2, PAXX, RFX4, FGD1, CGRRF1, FLAD1, CYCS, CES4A, SNX25, C19orf73, OR4X2, CRP, PPP1R3B, ITGA9, URGCP, ESS2, TRMT1, PCK2, ZNF596, ERP44, RASGRF2, ZNF326, CD2AP, LAMA4, MAP2,
HSPA4, PYCR1, MED8, TACC3, VPS13D, CDK6, TMEM254, SLC39A8, IGFBP2, RRP15, WNT11, FBF1, HYKK, TMC8, PMFBP1, SERINC2, FSIP2, GSS, H2AC25, PCDHA11, ACYP1, EFHC1, SLC25A10, NECTIN3, JAGN1,
AIFM1, ATP5F1C, SEC14L2, BPIFA3, GALNS, STYXL2, LLPH, IGF2R, C11orf96, PRRG1, TRIM37, RPL13, NIF3L1, RPRD2, RMP64, ETHE1, BTN3A1, UMODL1, SNRPB, FLVCR2, ZNF333, UBALD1, GPAT3, PCDHGC3, EML3,
MRTFA, PIP4K2C, NRF1, OSBP2, NOPCHAP1, PMPCB, PDLIM3, TBX18, NUDT19, ZNF850, BMI1, SYCP2, CCDC167, DKC1, FEZ1, SPOCK2, LILRB2, PRKCZ, FAM234A, CLDN7, CNPY1, TMEM95, ERCC3, VGLL2, RIOX2,
LAMP3, FAM131A, BUB3, ZNF624, ZMYM1, ARRDC1, LEO1, SMIM19, PNRC1, DRP2, NUDT2, AMDHD1, SMIM38, TPT1, BBS5, WFDC2, TPPP, MME, SPRR2D, C18orf54, MAD1L1, KLHL20, TFF1, RPL17, ZNF398,
PCGF5, GMNN, CASQ1, UTP14A, PUSL1, NIPA1, SYNGR4, LRP5, DLC1, IGFN1, LRRC57, BUD13, NELL2, TCP10L, TMEM217, EIF4EBP3, CFAP97, SLC19A2, ASCL5, ZNF736, NDUFA7, PCDHB2, DCTPP1, PSG1, SLC40A1,
CHRNB4, STX8, RBM4B, RHOBTB2, CPT2, PRDM2, TAF11, TUSC1, CCR4, CCR8, PTER, ABHD14B, KLHL17, ARID5A, POU6F1, ERC2, PPM1F, PAM16, DDX5, GP5, RRAGB, ATXN2L, SRD5A1, SHTN1, TMEM106C,
NSD3, TNFRSF1B, PIK3C2B, PARP12, STX3, FBXL13, HRH1, SNX2, SCN4B, EDDM3A, NEDD8-MDP1, SNIP1, H2BC26, TIMP2, ANO2, IFITM10, MTNAP1, APOBR, LCN2, GGPS1, USP16, PCDH7, ALDH8A1, PFKP, SUCLG2,
PIGU, COA7, ERMP1, DNAJC25, NUP58, BOD1L1, PMS1, MECOM, TMEM126B, ZFPM1, SCIN, DPP9, MYO9A, CRISPLD1, TOR1B, ELAVL3, NEMF, RHEX, SAMM50, ATXN7L1, TRMO, SRP9, ZNF707, ARAF, MPND,
RAPH1, ATP2B3, STX1A, GPR63, CALY, AGPAT3, SPINT2, TXN2, APOC3, FZD2, AMD1, ZNF410, CHID1, PGRMC1, TXNRD1, VPS4B, ARHGAP24, EXO5, RAC1, NEK4, ATP6V1G1, POLE4, FAM76B, CLDND1, SAMD10,
SMU1, SRPK1, PXK, ARMC1, ZNF317, PIP4K2B, GK, TJAP1, BTBD10, FAM220A, PGBD5, CASTOR2, DNAL4, OMG, ZBTB10, TRAP1, IFT81, HSD11B1, PEA15, BBS1, MGST3, BAD, SOAT1, HDAC4, ACVR2A,
ERRFI1, HESX1, CSN2, PLEKHO1, PPP1CA, FBLN1, ERCC2, LPGAT1, NBPF11, MYC, RASA2, PDE8A, ST3GAL4, GPSM3, SIX4, MRPS25, INTS9, FZR1, EIF3B, AMPD1, UCHL3, TMUB2, CYP4X1, PSME3IP1, PCED1A,
SLC66A1, MT1G, KIF14, SIK2, STIMATE, C11orf65, GMNC, RBP1, PEX14, S100A12, KRT10, AIF1, ANAPC7, AKAP8, MOSPD2, TNS4, CAPN10, JPT2, LANCL2, HGSNAT, ADAMTS12, RPAP3, CLIC2, MYH8, ARG2,
NR2C2AP, TFAM, GOLGA8B, FYCO1, TADA1, FAM178B, ZNF843, SBSN, ZNF616, ZNF506, C9orf152, NAP1L4, SHFL, CCDC3, NEXN, ADA2, IL2RA, MAP2K1, XRCC1, C21orf91, ACBD5, RPS10, TMX3, TAPT1, NR2C2,
RNF145, KDM6B, RTL10, EIF3F, KALRN, SYNRG, MIB1, ZDHHC22, POLR2D, MPLKIP, ERI2, TXNL4A, GTF2E2, PSMB10, BCL3, MIPEP, OPTN, TMEM273, DYNC2I1, GPM6B, TMEM31, SHBG, TMOD3, WDR5B, TLN2,
UBTD1, NPC2, ZNF256, CSK, RTN4RL1, HCAR3, WDR17, TIGD6, RBMX2, AKIP1, SHE, HNRNPA1, ST6GAL1, TMEM216, RNASET2, RAD9B, VIM, SFXN5, RNF8, BLMH, AQP8, SGPP2, LYPLAL1, POLR2J3, MICAL2,
TMEM139, VWCE, C8orf33, TNFRSF10A, BTF3, TRRAP, ZNRF2, ATG4B, CCDC57, WAS, OXSM, EMCN, NOL6, A1BG, ITK, CDC123, COA6, ZNF227, GSAP, COL7A1, AIFM2, SLC17A8, GPR180, NADK, MCUR1,
PADI3, FERMT3, ENDOD1, IRF6, DDX19A, CCL14, EPB41L5, WDR87, GMPR, DENND11, TRIB2, KIF26B, HOXA5, TMEM131, PSMA7, HSPBAP1, CEBPZ, NUDT1, ENPP5, CYP1B1, SNX1, PEDS1-UBE2V1, TTC7B, ASB2, TLCD1,
PRAME, ZDHHC3, FOXP2, TPM1, MTHFD1, ZNF514, SLC25A25, PRDM9, SCEL, TTC39B, ALDOA, LOXL3, ECHDC3, TMEM42, PROCA1, FBXO10, ILDR2, NBEA, SF3A3, ITGB7, TAFA3, PCDH10, PAFAH2, ZNF589, LRRC36,
CWH43, SOWAHD, MEX3A, UFC1, MSTO1, SPATA31H1, CDR2L, MYEF2, GNB3, FBXO5, CCDC82, MSRA, UIMC1, LINC02693, PUS7, IMMP2L, SERPINA1, KRT8, AFTPH, GALK1, FMNL1, HNRNPUL2, SLC35B1, PSMA1, COQ9,
PCCB, CCR3, PRPF40A, GPR35, IGHV4-28, COX7A2L, SSU72, LIF, ZNF273, KLHL7, CTPS2, FOXC1, GFPT1, IL12A, APMAP, GLIPR1, PKIG, TRAPPC2, CACNA2D1, TMEM201, TMEM134, TUBGCP6, RPL6, PTCD1, ATXN1L,
CINP, PLEKHA4, SEMA3E, RLN1, OR10A4, KIF27, ARHGAP40, DUSP2, ABCF3, NELL1, DIO1, ATOH8, ZNF678, ALPL, PFN4, SYTL4, FTCD, LIPT2, TRIM8, FILIP1, AURKB, TMEM47, RAD21L1, PON2, LTBP3,
ACKR3, ZIC1, NAPA, HIPK2, NEFM, AMT, ZNF155, DNAAF4, DNASE1L1, LRRC45, IMPA2, MAPKBP1, PTGER4, DTNBP1, DMAP1, DPY19L2, SETBP1, ZNF423, CCDC13, CXCL12, REEP5, PDIA3, TRIM41, RRP9, CNOT1,
GJA1, DNAJB6, LRSAM1, ATP1B3, IL31, PDE5A, PRKD3, MYOCD, MCRIP1, IGLV3-25, RAB40B, H2BC15, MEX3B, BLTP2, STAP2, HLA-C, NR1H4, SLC26A2, ZNF304, BLTP1, HTRA2, PMM1, CMTM4, NAXD, TRIM27,
SECISBP2L, NPAS3, CCDC126, SIPA1L2, FRG1, NUBP2, IFT70A, ATP13A2, CDNF, HMCN1, VARS2, EIF4H, FOXF2, SH3BP5, APEX1, YTHDF2, ATP8B4, TAF1C, FLI1, SH3BP1, DNMT1, CDK14, RGS7, IKZF1, GIMAP5,
DNAAF3, LEPROTL1, CSTA, GPM6A, ASIC3, AKAP6, EPC1, DOK3, TSPAN31, ICAM4, PGBD1, UPK1B, EMILIN2, ADAMTS9, FLT3, CUX2, PRSS8, VAMP5, MEGF6, RFC4, SCFD1, RASL11B, TWNK, PCDHA9, PGBD4,
SUV39H1, NAT1, RAMAC, CNTRL, HMOX1, CFAP418, UTP15, ATP6V1E1, CCDC15, PHRF1, HSDL1, GNAL, EMC2, TOPBP1, ARAP2, NET1, CD58, CCDC40, HEATR6, TMEM161B, GGCX, MASP2, PKIB, TRIM21, NAT9,
CTNNA1, TMCC1, GSDME, FYB2, ZBTB26, NDUFV3, EDAR, HDAC10, GAD1, HIVEP2, ZNF439, TIGIT, MAP2K2, LCE1B, WDR12, PAFAH1B3, GP1BA, PCDH17, SIN3A, ODAD4, REL, PLSCR1, MBOAT2, S100A2, SLC66A2,
CHAC2, RPL10, NOP9, CABIN1, ARSI, MAGEF1, RPS6KA2, MDC1, HS3ST1, DEF6, PADI1, RNF43, LIPA, CCK, MUSK, NEIL3, RBIS, KRTAP3-1, PSD, PEX16, PP2D1, CETN2, NCF2, TMEM132A, EDARADD,
HOXA9, SLC17A1, GHRL, GTPBP8, DMAC2L, TSLIG1, CLBA1, PCED1B, EIF4G2, DBR1, EPHA2, ITGA6, PCDHGB7, MYRF, EREG, PANX2, SLC34A2, CBY2, PAPPA2, C1orf216, UBE2H, INF2, GNPTG, CSF3R, ANKRD42,
IRF4, BRAF, LAMP1, PRPSAP1, SLC35B2, LHX6, ZNF607, REN, DZIP1, TSNAX, SFPQ, ATF7IP2, PDE8B, PTPN18, CYP21A2, STARD5, FKRP, MYL7, UPK3B, ZNF417, HSPA9, PRLR, RFX5, TGIF2-RAB5IF, TFPT,
ZNF425, ZC3H8, FAM107A, PHYHIP, H1-2, SIAE, ITPRIP, DCAF17, RPE, SHLD2, APELA, ICE2, HRCT1, GADD45B, INKA2, GSTM4, NOS3, NUP98, RBM12, IPO9, TMEM38A, TLL2, SMO, SLC9B1, GFI1,
GMPS, WNT2B, RCAN1, AP3S2, CTSC, LRRIQ3, BCL9, PLEKHG3, MPZ, BABAM2, ORAI1, DNAJC6, ACBD4, SLC13A3, EZR, CD3G, GPRC5C, IL20RB, GBX1, RPL7, MANF, TAF6, NUP107, TAOK2, TMEM8B,
PYCR2, ZSCAN12, DHX29, SLC10A4, IGLV4-69, PTGER2, CNGB1, ZFYVE26, MRM3, KCNJ3, DUSP4, EPPK1, TAF5L, ACACA, SLC25A38, RPL24, CD82, SFTPA1, ZNF286A, TDG, CLEC2B, EPHA4, AUP1, TMEM69, PLA2G2A,
DAPP1, HELZ2, KLHL24, UQCR11, PLAAT4, WHR1, AKAP3, KLF3, AKAP9, SPHK2, UBE2C, WHRN, GZMB, MED29, SNX20, NAGS, CMTM8, REC114, CAMK2B, PWWP2A, ZNF706, FPGS, MX2, KLB, PNO1,
EHD1, KMT2D, NFE2L3, CLDN2, BICRA, LRRK1, TMED4, CARMIL1, VWF, TMEM130, LNPEP, WDR38, METTL2A, TRAF4, FHL1, SLC47A2, ANK2, SLC35D4, NPY1R, VWA5A, RUFY3, TOGARAM2, MRPL51, IGSF8, NCAM2,
SNRPD2, PNPO, LSAMP, RNF168, GPHA2, KIAA0319L, SPIRE1, FANCA, NCKIPSD, GPR160, ABCB9, PANO1, STIM1, CDT1, ZNF235, NPNT, EPHX2, SLC16A1, LGR6, POPDC1, SHOC1, C12orf42, GDF15, PCSK1, TMEM209,
POLI, DDB1, TMEM223, FKBP10, IQSEC3, COL25A1, BPTF, MCM5, PPM1N, DUSP18, BEST2, CLDN3, ACD, FHIP2A, RPL9, CHSY3, NEK9, POLR1E, AOC3, TTC8, MBTPS1, PHKA1, ZBTB42, ZNF710, MCUB,
ASIC1, IDH2, RCCD1, NDUFC2, CAB39, ZNF334, GPR148, ENGASE, FBXW5, BUD23, PIGP, CENPO, PRPF18, CTSA, NDUFV2, ASB7, WDR55, GNG2, ACO1, KIF18A, RPL32, AQP3, YKT6, SELENOP, GFER,
STAP1, SLC5A2, SLC20A1, PRELID1, ENTPD4, SETD4, ZSCAN9, PPP2R3C, GAK, PCDHA1, RABGGTA, UBASH3B, WDR49, ZNF771, GNAT1, DSCC1, SEC31A, SPIRE2, UBE3B, C3orf18, APOL4, POMGNT2, OSTN, NSL1, SLX4,
BNIP5, XYLT1, PHLDA3, CAMTA2, EBAG9, SPRR2E, PI4K2A, MCIDAS, NDUFA11, ELAPOR1, SFXN4, PDHA1, SCNN1G, WDR33, RASSF9, NUP50, MIA2, MRO, THUMPD1, GLB1, OLFM4, ORC2, CTRL, S100A16, NPDC1,
ZNF619, HYAL1, KCTD5, TRIM52, UBL7, CFAP20DC, UQCC6, CC2D1A, P2RX7, ZNF185, INA, ZNF418, LSG1, KCTD20, FAM177B, ABCA8, ALOX12B, NLGN2, ADAMTS15, STARD7, COX7B2, ARF4, HCLS1, TIMM21, EIF1B,
GRIN2A, ZNF431, ZNF100, NRXN3, SMG7, NES, MED15, GOLM1, SLAMF1, PAGE4, TULP3, LMBR1, CXorf65, CDK7, RBM44, HOXC11, PAPOLG, TEC, KCNK4, TRIML2, CA10, LRRC52, MAFB, RMI2, MT3,
MVB12A, KRTCAP2, SMIM35, USP21, PAQR6, MSLNL, FBXL19, LRP2BP, DDX53, PFKM, MMAB, ATF7-NPFF, PAK1, VPS29, FAM78B, FAM240A, ELP3, SPRED2, CCNL2, HERC5, RECQL, AXL, FGF5, ABCC5, HNRNPF,
AKAP11, SI, AREL1, TIPE1, ZMYM3, SEMA5B, RTEL1-TNFRSF6B, RIT1, TMEM176A, LRRC34, SAP30, B3GNT4, SGTB, YY1, MACROD1, VCAM1, ISY1, GOLGA4, DHDH, MUC2, NOP14, TXNDC11, RGS5, ZNF394, RBMS3,
RNF6, TFAP2A, RSL1D1, ARL8A, COG8, EGFL8, WDR11, NEMP2, HTRA4, GAS2L1, ESRRA, ELF2, STX6, LGI4, DICER1, HLA-G, CAVIN3, IGF1R, CLCC1, NCOR2, STYX, PIM3, GPATCH2L, NRDC, CD109,
RFLNA, GTPBP2, NUCB2, RTN3, CDK1, STK4, OR51Q1, WDR3, TUBGCP5, CPEB2, TRMT9B, ZNF124, MTCP1, COX18, STAT3, PABPC1, NDRG1, INTS2, SIRT1, AACS, FAM135A, KRT15, OXT, PDCD10, C6orf132
